# cyclin-dependent protein kinase holoenzyme complex

Organism: Drosophila melanogaster
Source: Gene Ontology annotations
Aspect: cellular component
Evidence codes: IBA biological aspect of ancestor; IPI physical interaction

Cyclin-dependent protein kinases (CDKs) are enzyme complexes that contain a kinase catalytic subunit associated with a regulatory cyclin partner.

Genes annotated directly (3):
- Mat1 (Menage a trois 1): part of, IPI PMID:11447116
- Cdk7 (Cyclin-dependent kinase 7): part of, IPI PMID:11447116
- CycH (Cyclin H): part of, IPI PMID:11447116

Genes annotated directly: part of, IBA (14):
Cdk1, Cdk2, Cdk4, Cdk5, Cdk9, CG40191, Cks30A, Cks85A, CycB, CycB3, CycD, CycG, CycJ, Eip63E

Further genes annotated to more specific terms (17):
Tfb4 CycK Xpd hay CycA Cdk12 skd Ssl1 Cdk8 Pk34A Tfb1 CycT CycE CycC kto Tfb5 mrn

Identifier: GO:0000307
Synonyms: CDK holoenzyme
Parent terms: is a serine/threonine protein kinase complex
Child terms with annotated genes: cyclin K-CDK12 complex (2); nuclear cyclin-dependent protein kinase holoenzyme complex (19); cyclin A2-CDK2 complex (1); cyclin E1-CDK2 complex (1)
